melibiose catabolic process
Escherichia coli K-12, Gene Ontology annotations

The chemical reactions and pathways resulting in the breakdown of melibiose, the disaccharide 6-O-alpha-D-galactopyranosyl-D-glucose.

Identifier: GO:0005995
Synonyms: melibiose breakdown; melibiose catabolism; melibiose degradation
Parent terms: is a disaccharide catabolic process
Aspect: biological process
Evidence codes: IMP mutant phenotype

Genes annotated directly (1):
- melA (alpha-galactosidase): acts upstream of or within, IMP PMID:4877127
